microRNA set: Ccdc116
Species: Mus musculus
Database: miEAA, miRTarBase mature

microRNAs (3):
mmu-miR-298-5p, mmu-miR-709, mmu-miR-1942
